# HAPLN1

Organism: Homo sapiens
Source: Harmonizome dataset Pathway Commons Protein-Protein Interactions
Set type: interacting protein
Association: protein-protein associations from low-throughput or high-throughput protein-protein interaction data
Measurement: association by data aggregation

hyaluronan and proteoglycan link protein 1.  (NCBI Entrez Gene Database, 1404)

Genes (9):
- ACAN (aggrecan)
- APP (amyloid beta precursor protein)
- MMP9 (matrix metallopeptidase 9)
- MMP3 (matrix metallopeptidase 3)
- UBC (ubiquitin C)
- MMP10 (matrix metallopeptidase 10)
- VCAN (versican)
- MMP2 (matrix metallopeptidase 2)
- MMP7 (matrix metallopeptidase 7)

Link: http://www.ncbi.nlm.nih.gov/gene/1404
